LINC00273
Homo sapiens, Enrichr library lncHUB lncRNA Co-Expression

Set type: genes whose expression correlates most with the named gene across public RNA-seq samples
Resource: https://amp.pharm.mssm.edu/lnchub/

Genes (100):
ZNF771, H4C13, H2BC14, H4C5, H2BC9, USP17L25, OR8U3, USP17L5, H2AC13, H2AC4, H2AC8, C8orf82, ZNF628, H2AC12, OR14J1, PRELID3B, USP17L27, IL23R, H3C11, USP17L24, H4C4, FANCB, OR10C1, H1-3, H2AC21,
H3C8, H4C1, H2BC4, H2BC11, PRELID2, H2BC5, H2BC13, IFNA4, H2AC14, OR6K6, H1-5, H4C2, RPS27A, USP17L13, OR10AG1, USP17L30, OR1S1, H3C13, USP17L21, USP17L26, USP17L20, CIMAP1A, BOLA2B, OR13C8, H2BC7,
H2BC17, H3C7, H3C12, OR5W2, H4C16, CTU1, H2BC15, H2AC17, H2AC15, USP17L12, USP17L19, BOLA2, USP17L22, H3C1, BRCA2, H4C12, H2BC3, OR4X1, DCTPP1, OR8B12, USP17L28, H3C4, H2BC10, H2AC11, H4C3,
RPL39, H4C11, PRELID1, H2BC6, COX5B, H1-4, H2AC16, H3C10, USP17L29, H2BC8, H2AC7, USP17L11, RPS10, BOLA2-SMG1P6, USP17L18, TMEM160, PRR7, CDH17, H2BC18, USP17L23, H3C14, H2AC20, TMEM238, H3C15, OR1S2
